hsa-miR-4500
Homo sapiens, Harmonizome dataset TargetScan Predicted Nonconserved microRNA Targets

Link: http://www.targetscan.org/cgi-bin/targetscan/vert_70/targetscan.cgi?mirg=hsa-miR-4500
Set type: microRNA
Association: target gene-microRNA associations predicted using nonconserved miRNA seed sequences
Measurement: association by computational motif search

Genes (134):
VIRMA, PRR23A, PARS2, SIGLEC14, CYP4F2, ZBP1, ESR2, ZCCHC9, PLPP5, TNFSF10, ARG2, ATG10, C18ORF21, ABT1, AMACR, ZNF215, ZNF10, IL22RA1, DDTL, PLA2G2F, FMO4, ZNF343, RBM19, SIGLEC5, TMEM144,
RMI2, ZNF792, POLQ, ZNF763, VPS33A, PUS7L, SDR42E1, IFT80, CRTAM, STARD4, DOK3, LHCGR, POM121L12, BTN2A1, RGPD5, CTPS2, STAG3, TRMT10A, RGPD6, RGPD8, XG, RPL36A, FAM20A, MUC4, ST7L,
TSEN34, C3orf38, SPRYD7, AGXT2, GPIHBP1, SLC25A40, FNDC9, SSX4B, RFT1, SSX4, SSX5, MRM1, RPL34, DIP2A, ROBO4, PRIM2, CD80, SSX7, ZNF268, MAN2A2, ZNF417, PKD1L2, WDR73, DYNC2LI1, FBXW4,
H2BC18, ZC3HAV1, PARP16, MMS22L, AGBL1, KRT5, H6PD, ZNF587, KCTD14, TEPSIN, USB1, TMEM167A, NUGGC, NDUFC2-KCTD14, KIF27, NOTCH2NLA, CASZ1, PLCB2, UGT3A1, PABIR3, PLGLB1, PLGLB2, GPAT3, STARD9, CDH1,
TMEM132E-DT, EMB, SLC35A2, MC2R, ODF2L, ZNF577, SMARCAD1, BLOC1S1, CDKAL1, ABHD14B, ACTMAP, PDLIM7, DCN, TFEC, DARS2, GOLGA6L9, NUDT15, CDIN1, RBM12B, DAPK2, GGCX, AKR1B10, TEKT4P2, IL12RB2, UFL1,
SUOX, DCLRE1B, FMO2, SLC60A2, CCL16, HNRNPUL1, NAGA, MIMS1, NAP1L1
